Compound: TROPISETRON
Species: Homo sapiens
Database: DGIdb

Targets (14):
- GLRA1 (glycine receptor alpha 1): inhibitor; GuideToPharmacology
- GLRB (glycine receptor beta): inhibitor; GuideToPharmacology
- HTR3E (5-hydroxytryptamine receptor 3E): inhibitor; ChEMBL
- HTR3C (5-hydroxytryptamine receptor 3C): inhibitor; ChEMBL
- CYP3A4 (cytochrome P450 family 3 subfamily A member 4): NCI, PharmGKB
- JUN (Jun proto-oncogene, AP-1 transcription factor subunit): DTC
- HTR3D (5-hydroxytryptamine receptor 3D): inhibitor; ChEMBL
- HTR4 (5-hydroxytryptamine receptor 4): inhibitor; GuideToPharmacology, NCI
- IL2 (interleukin 2): NCI
- SLC22A1 (solute carrier family 22 member 1): PharmGKB
- HTR3A (5-hydroxytryptamine receptor 3A): inhibitor; ChEMBL, TTD
- GLRA2 (glycine receptor alpha 2): inhibitor; GuideToPharmacology
- CYP2D6 (cytochrome P450 family 2 subfamily D member 6 (gene/pseudogene)): PharmGKB
- HTR3B (5-hydroxytryptamine receptor 3B): inhibitor; ChEMBL
